Organism: Homo sapiens
Source: miEAA, NPInter mature

microRNAs (9):
hsa-miR-16-1-3p hsa-miR-103a-2-5p hsa-miR-15b-5p hsa-miR-374a-3p hsa-miR-195-3p hsa-miR-424-5p hsa-miR-497-3p hsa-miR-374b-3p hsa-miR-369-3p

microRNA set: RP11-179B15.5
